Organism: Homo sapiens
Source: miEAA, NPInter mature

microRNAs (27):
- hsa-miR-208a-3p
- hsa-miR-34c-5p
- hsa-miR-6835-3p
- hsa-miR-301b-3p
- hsa-miR-30d-3p
- hsa-miR-454-3p
- hsa-miR-103a-2-5p
- hsa-miR-526b-3p
- hsa-miR-130b-3p
- hsa-miR-301a-3p
- hsa-miR-4295
- hsa-miR-200a-5p
- hsa-miR-499a-3p
- hsa-miR-371a-3p
- hsa-miR-106a-3p
- hsa-miR-30b-3p
- hsa-miR-224-5p
- hsa-miR-3666
- hsa-miR-106b-3p
- hsa-miR-208b-3p
- hsa-miR-130a-3p
- hsa-miR-30e-3p
- hsa-miR-519d-3p
- hsa-miR-141-3p
- hsa-miR-20b-3p
- hsa-miR-152-3p
- hsa-miR-93-3p

microRNA set: ORC6
